Organism: Rattus norvegicus
Source: miEAA, GO Annotations indirect mature

microRNAs (22):
rno-miR-195-5p, rno-miR-216a-5p, rno-miR-26b-5p, rno-miR-144-3p, rno-miR-212-3p, rno-miR-26a-5p, rno-miR-203a-3p, rno-miR-351-5p, rno-miR-124-3p, rno-miR-34a-5p, rno-miR-133a-3p, rno-miR-21-5p, rno-miR-139-5p, rno-miR-134-5p, rno-miR-132-3p, rno-let-7d-5p, rno-miR-133b-3p, rno-miR-10b-5p, rno-miR-30a-5p, rno-miR-21-3p, rno-miR-376b-5p, rno-miR-206-3p

microRNA set: learning or memory (GO:0007611)
